Organism: Homo sapiens
Source: GenCC gene-disease validity submissions

Genes (1):
- DHX37 (DEAH-box helicase 37): supportive (autosomal recessive, Orphanet) PMID:31287541

Disease: testicular regression syndrome
Identifier: MONDO:0010107
